# autosomal recessive spinocerebellar ataxia 8

Organism: Homo sapiens
Source: Rat Genome Database disease ontology annotations
Evidence codes: EXP inferred from experiment; IAGP association of genotype and phenotype

An autosomal recessive cerebellar ataxia characterized by slowly progressive neurodegeneration resulting in gait ataxia and other cerebellar signs, spasticity, secondary musculoskeletal abnormalities, and ocular movement anomalies that has material basis in homozygous or compound heterozygous mutation in SYNE1 on chromosome 6q25.2.

Genes annotated directly (5):
- LOC126861242: IAGP from ClinVar PMID:10080174
- LOC126859837: IAGP from ClinVar PMID:25741868
- PALB2 (partner and localizer of BRCA2): IAGP from ClinVar PMID:24556926
- NDUFV1 (NADH:ubiquinone oxidoreductase core subunit V1): IAGP from ClinVar PMID:10080174
- SYNE1 (spectrin repeat containing nuclear envelope protein 1): EXP from CTD; IAGP from ClinVar; IAGP from OMIM; 28 more

Identifier: DOID:0111618
Synonyms: Arca1; autosomal recessive ataxia, Beauce type; Autosomal Recessive Cerebellar Ataxia Type 1; recessive ataxia of Beauce; SCAR8; SYNE1-related autosomal recessive cerebellar ataxia
Parent terms: is a autosomal recessive cerebellar ataxia
